# Dicoumarol Action Pathway

Organism: Mus musculus
Source: PathWhiz, Enrichment Map gene sets
Note: members projected from human orthologs

Genes (20):
Col1a1, F10, F11, F12, F13a1, F13b, F2, F3, F5, F7, F8, F9, Fga, Fgb, Fgg, Ggcx, Klkb1, Plat, Plg, Vkorc1

Identifier: PW000632
